Organism: Mus musculus
Source: Alliance of Genome Resources disease annotations
Evidence codes: IEA electronic annotation

Associated genes (1):
- Nf1 (neurofibromin 1): implicated via orthology, IEA based on NF1 (Hsa)

Disease: neurofibromatosis-Noonan syndrome
A RASopathy characterized by neurofibromatosis and manifestations of Noonan syndrome including short stature, ptosis, midface hypoplasia, webbed neck, learning disabilities, and muscle weakness that has material basis in heterozygous mutation in NF1 on chromosome 17q11.2.
Identifier: DOID:0111683
Synonyms: neurofibromatosis type 1-Noonan syndrome; neurofibromatosis with Noonan phenotype; NFNS
Parent terms: is a autosomal dominant disease; is a RASopathy; is a Noonan syndrome; is a neurofibromatosis
